negative regulation of SMAD protein complex assembly (GO:0010991)
Mus musculus, miEAA, GO Annotations indirect mature

microRNAs (16):
mmu-miR-1195, mmu-miR-1199-5p, mmu-miR-129-5p, mmu-miR-1932, mmu-miR-19b-3p, mmu-miR-298-5p, mmu-miR-301b-3p, mmu-miR-3089-5p, mmu-miR-329-3p, mmu-miR-335-3p, mmu-miR-362-3p, mmu-miR-450a-5p, mmu-miR-466f-3p, mmu-miR-466i-3p, mmu-miR-5135, mmu-miR-709
